Organism: Bos taurus
Source: Gene Ontology annotations
Aspect: biological process
Evidence codes: IEA electronic annotation; ISS sequence or structural similarity

Genes annotated directly (1):
- TRMT10C: involved in, ISS; IEA

Further genes annotated to more specific terms (10):
ELAC2, GTPBP3, HSD17B10, MTO1, RPUSD4, TRIT1, TRMT5, TRMU, TRNT1, TRUB2

GO term: mitochondrial tRNA processing
The process in which a pre-tRNA molecule is converted to a mature tRNA, ready for addition of an aminoacyl group, in the mitochondrion.
Identifier: GO:0090646
Parent terms: is a mitochondrial RNA metabolic process; is a mitochondrial RNA processing; is a tRNA processing
Child terms with annotated genes: mitochondrial tRNA modification (9); mitochondrial tRNA 5'-end processing (2); mitochondrial tRNA 3'-end processing (4)
